Organism: Homo sapiens
Source: Enrichr library Rummagene signatures
Set type: gene sets mined from supplementary tables of open-access papers
Resource: https://rummagene.com/

Labelled up (23):
- APPBP2 (amyloid beta precursor protein binding protein 2)
- FHL2 (four and a half LIM domains 2)
- UBE2I (ubiquitin conjugating enzyme E2 I)
- SMAD2 (SMAD family member 2)
- APP (amyloid beta precursor protein)
- RACK1 (receptor for activated C kinase 1)
- EGFR (epidermal growth factor receptor)
- BRCA1 (BRCA1 DNA repair associated)
- CALM1 (calmodulin 1)
- XRCC6 (X-ray repair cross complementing 6)
- CAV1 (caveolin 1)
- JUN (Jun proto-oncogene, AP-1 transcription factor subunit)
- TLE5 (TLE family member 5, transcriptional modulator)
- SMAD1 (SMAD family member 1)
- HIPK3 (homeodomain interacting protein kinase 3)
- RB1 (RB transcriptional corepressor 1)
- TP53 (tumor protein p53)
- CALR (calreticulin)
- IL6ST (interleukin 6 cytokine family signal transducer)
- HDAC1 (histone deacetylase 1)
- SMAD3 (SMAD family member 3)
- STAT3 (signal transducer and activator of transcription 3)
- ESR1 (estrogen receptor 1)

Gene set: PMC8966196-12943 2022 1542 MOESM3 ESM.xlsx-Table S5 PCa LN Metastasis UP-Unnamed 2
Study: PMC8966196
